Transcription factor: ZNF584 (zinc finger protein 584)
Species: Homo sapiens
Database: DoRothEA, low-confidence levels D and E
Confidence scale: A (highest, curated) to E (lowest, predicted from motifs or co-expression)

Confidence D, positive mode of regulation (325):
MYH9, STAT3, FAM187B, SERPINE1, PRPF8, OR10AA1P, UBR3, LINC01890, AC016723.4, OR8S1, CFAP144P2, KRT8P42, SOX7, SPIRE1, BMERB1, FBXO42, LARP1BP2, CYRIA, PPBPP2, CLDN24, CABCOCO1, RPS7P3, ANK3, UBE2H, RNF157,
SLC22A15, SMAD7, RPS6KA5, RPGR, BEST1, H3-3B, SPTBN1, RHO, ILRUN, CDH23, XPO6, ACTBP9, ZC3HAV1, RN7SKP191, LINC01754, FBXO38, PPBP, RN7SKP83, LINC01132, RN7SL285P, FAM114A1, MEGF11, MIR3128, LINC01476, SREBF2-AS1,
PIP4K2A, SNRPGP9, SEC14L1, EIF4A1P7, LTBP1, PLAAT4, F2RL3, LITAF, TOM1L1, LINC01714, HCG20, THADA, AC002480.2, LINC01287, IGF2BP2, MSR1, MASP1, SLC6A6, ROCK2, MLPH, PRKCB, PDLIM5, CAP1, DUSP10, TBCD,
LMO2, RNA5SP404, CPEB4, CYP2R1, USP6NL, CNOT10, RTN4, LINC01485, KCNG1, ARK2C, SNORA59A, LYSETP1, Y_RNA.364, RELN, LINC01942, MIR218, CFAP74, NAV2, AC008697.1, CPED1, NSMAF, TMSB4XP3, KCTD14, LINC01708, HSPE1P20,
TNR, TSC22D2, GAPDHP28, ZFP36L2, LINC02145, UTP11, CC2D2A, ACAP2, DLGAP1, DTNBP1, GMPR, Y_RNA.250, ABCA4, RN7SKP249, SLC35D4, SUPV3L1, ANGPTL2, ARL5A, CTD, NPM1P47, XYLT2, SLC22A23, CHCHD6, SPRY4-AS1, ITGB3,
RP1, POLRMTP1, MARF1, OOSP1, NEB, CPNE5, PRSS23, FHL2, TP53BP2, STK40, DOCK2, COL15A1, STXBP5, TKT, LINC01088, SLC35F6, PIAS1, ADGRV1, PI4KB, SPTAN1, RP6, ANO10, TNS3, NKAP, KCNMB2,
SDC3, SEL1L, LINC01228, STARD10, BBC3, ST3GAL2, LINC00431, MAP1LC3B2, TRIB3, C11orf24, TBX15, TMEM120B, PTTG1IP, ALDH1A2, MIR1322, GPR42, CTBS, HKDC1, RAB33A, LINC01768, CFAP263, CYFIP2, ASTN2, SPMIP3, RN7SKP211,
RPL21P93, NAV1, ADGRB3, LINC01169, RPL10P7, RPL7AP12, WIPI1, MTHFR, RNU4, SMC4P1, RHAG, AC005083.1, RN7SL568P, ICA1, GDF15, PTPN12, CLEC16A, TYW2, PIM1, ITGA9, GAB2, BLOC1S4, KCNH2, HERC1, ZZEF1,
HIGD1AP13, PCBP1, PTPRR, B4GALNT4, MIR561, SNX9, BRD4, GNG12, AC006499.7, CNIH3, PRPF31, CCKBR, LAPTM5, RAB7A, AP001042.1, FAM89A, AC012594.1, LONP2, ADIPOQ, AC015987.1, SUSD1, DNAJB12, IRAG1, CACNB4, ITGA8,
NHLH1, RFFL, RNA5SP117, ODF1, LINC00563, GPRIN3, ERG, ARHGAP22, GTPBP2, XPC, COLGALT2, ATP5MC1P3, RPARP, TH2LCRR, CDKAL1, ITPR2, FNDC3B, AC012306.2, CETN4P, IFI16, RAB11A, NFASC, Y_RNA.83, CRTAC1, ZBTB14,
AC112518.3, NPM1P30, LINC00858, RBCK1, MAPKAPK2, TMEM161B, AC018816.3, VTRNA2-1, ARPC3P5, SLIT3, GNAI2P1, VPS13D, PUM1, LINC00656, MACF1, GSE1, HS1BP3, PTPN7, KCNK1, METAP1D, EDAR, DSTYK, AC016903.1, AC002366.3, DPF3,
PTPN9, OR5AZ1P, RPL31P57, RPS10P7, AC005616.2, AC005220.3, BHLHE40, USP20, RN7SL88P, VSIR, U4.4, S100A2, ZMYND8, RNU6-1, ERN1, PCYT1A, MYO5A, KRT19P3, RN7SL668P, ABLIM3, HEATR1, TM9SF4, STRIP1, ARHGAP12, WDR11,
ZSCAN31, DEUP1, IL1A, LINC00486, LRBA, ITPR1, ANXA3, CPQ, EPAS1, SMAD6, AVL9, TMSB4X, RNU5B-1, AC074286.1, CDCP1, TBX6, PGPEP1, ANTXR2, DYSF, RNU7-1, LINC01344, MARCHF3, LINC01816, FOSL2, MEG3
